# outflow tract septum morphogenesis

Organism: Homo sapiens
Source: miEAA, miRPathDB GO Biological process mature

microRNAs (10):
hsa-miR-135a-5p hsa-miR-141-3p hsa-miR-145-5p hsa-miR-146a-5p hsa-miR-199a-5p hsa-miR-200a-3p hsa-miR-204-5p hsa-miR-26a-5p hsa-miR-34a-3p hsa-miR-452-5p
